Organism: Homo sapiens
Source: Enrichr library BioPlex 2017
Set type: proteins that physically interact with the named protein or belong to its complex
Resource: http://bioplex.hms.harvard.edu/

Genes (13):
ARHGEF26 DKKL1 NDUFS7 BPNT1 KIRREL2 TMEM70 RARS2 DEFB121 LMO2 FOXRED1 ACSM5 OTC YBEY

Gene set: CPS1
